Organism: Homo sapiens
Source: Enrichr library DisGeNET
Set type: genes associated with a disease
Resource: https://www.disgenet.org

Genes (9):
- GATA2 (GATA binding protein 2)
- HMGB1 (high mobility group box 1)
- IL10 (interleukin 10)
- IL2 (interleukin 2)
- IL4 (interleukin 4)
- MPZ (myelin protein zero)
- OPRM1 (opioid receptor mu 1)
- THBD (thrombomodulin)
- TNF (tumor necrosis factor)

Gene list: Neuropathy, Painful
